ESR1-26153859-MCF-7-HUMAN-BREASTCANCER (part 2 of 2)
Homo sapiens, Harmonizome dataset ChEA Transcription Factor Targets 2022

Study: PMID:26153859
Set type: transcription factor
Association: target gene-transcription factor associations from low-throughput or high-throughput transcription factor functional studies
Measurement: association by data aggregation

Genes, continued:
LRRC59, RTKN, HOMEZ, MUC1, PARL, CCN5, SMIM29, SLCO4A1, ST6GALNAC2, EPCAM, MATN3, TXNRD1, ISYNA1, VAV3, DRC4, CEP70, SLC25A25, INAVA, RIPOR1, SDCBP, SNRNP70, FXYD3, KLF7, SCGB1D2, SLC45A4,
RALGDS, EDDM3B, TMEM40, DICER1, ZNF398, FAM234A, PRP4K, EED, DNAJC27, TPSG1, SLC26A1, TLCD1, RAB26, CALM1, OLFML3, NQO1, USP43, PLPPR1, DHX32, SERPINB6, TMEM186, SNX21, NXPE3, GSPT1, F8,
PIGP, AMH, COMMD3-BMI1, FOXJ3, SMIM1, SLC35F6, NFE2, AAAS, ANK3, DGKA, GALK1, DNPEP, MYC, TFF2, TTLL9, CERS2, MMAA, KCNG3, AADAT, PSMB9, PERM1, TPD52L2, DDX55, CYP27B1, HAGHL,
ZNF740, GRB7, TIMCC, MTFR1, PAM, RBM28, SNAI1, MYSM1, OSBPL5, SLC9A8, MRPL53, RPL10, COPE, SLC45A3, OASL, LAMB1, NDUFB1, DMRT2, CENPN, RNF138, DNAAF2, ZKSCAN8, DDX1, ESD, UPP1,
SERINC2, MRTFB, DIAPH1, ADCK5, CEP97, EXOSC6, WDR89, MINDY2, ANKRD46, ALCAM, SLC6A19, GBA2, CDNF, ERBB3, CDK20, BAZ2A, SLC35B2, GABPB1, GARS1, KCNC2, VPS33A, LGALS8, PAPLN, ATP1B1, GLA,
ZSCAN31, LATS2, PRPF38B, RRN3, PKP1, MBLAC1, FGFRL1, PPP1R3E, LARP1, WDR37, CDH1, DHCR7, UBR7, ADPRH, PPARD, PRMT6, SLC35H1, FOXE1, CRADD, ZBED5, NDST1, CLNK, SLC43A2, BCL9, LMNA,
RNF222, TRIB1, IFT22, SLC30A5, LDB1, TJAP1, ERCC3, ABCG2, NDRG1, AVPI1, CRCP, TMPRSS6, PPM1H, UPK2, RSRP1, BAZ1B, ZG16B, MEAK7, LIAS, BSCL2, TMEM86A, RNF44, PCBP2, ZNHIT2, KRT9,
DARS2, PKP3, SULT1A2, TMEM98, ATIC, MRM2, NUCLEOLIN, CYTH4, NDUFAF4, SLC22A8, INTS4, BCAR1, PGLYRP2, PLGRKT, TTC39A, GCSH, LDB3, FAM120AOS, SOWAHB, ZNF775, CLDN23, TTC39B, HIF1AN, KCNA2, MTRES1,
ZMYM5, CAD, PEX2, POLR1B, RFX5, NOB1, RNF31, MRPS10, INSRR, MTFP1, TTC32, VEZT, HEMK1, ACE, ZNF529, DXO, TUBB2A, HSD17B4, NFX1, ZNF692, MBD1, TFAP2A, DIP2C, RPL10A, TMEM250,
TUBA4A, CLINT1, PCNA, PILRB, CLTC, KSR1, MYO15B, TIMMDC1, ECH1, TRAK1, ACSS1, PIH1D1, SLC25A28, CIMAP1C, SLC41A1, TRAF6, PCNP, STC2, RFXANK, CCDC88B, UBXN6, MDM4, CDKN2C, RPP25L, EIF3M,
ACAP3, ANKRD35, HEXB, PIKFYVE, SF3B4, BCL3, WDR3, RNF220, RAB25, ALAD, EIF2D, FLNB, ST20-MTHFS, ARMC7, GLDN, RSBN1, SLC16A5, ZFAND3, JADE2, CDKL2, TEDC2, MPHOSPH10, ILF2, SLC2A11, TMEM65,
ARMC5, GCNT1, SLC22A11, FRMD4B, SIAH2, ENPEP, CBLL1, DYNLL1, SIRT5, DDIT4, SH3YL1, TMBIM1, PPP4R3A, MAP4K5, MUC20, ADAM17, STS, HCFC2, MTG1, SWT1, VRK2, SETDB1, COPB2, CCDC6, NUF2,
TGM1, DTNA, PNKD, SAXO2, NT5DC1, SQOR, RNF130, DENND1B, SIRT6, TRMT2A, FGFBP2, RHPN1, ESRP2, FAU, A1BG, DUSP6, PLIN2, YIF1B, CDC14B, TNRC6A, TOP1MT, SGO1, SSR3, ME3, GALNS,
CLK3, ZCWPW1, IL20, PLD1, ZDHHC22, SLC39A13, AHSA1, EMP2, VRK3, STAM, UVSSA, TMEM167B, SCAMP3, OXLD1, PLCD1, RILP, SAYSD1, EPHA1, GABRB3, PRKRIP1, USP45, GNA14, SPATS2, RPLP1, MAMDC4,
SREK1, MED12, SLC28A1, SIX4, YLPM1, NDUFS3, IRF5, ZNF598, LHX4, TUBB3, TMEM31, HERC1, TBL3, RAD51AP1, FAM133B, TSPAN17, ZNF746, NOTCH2, IGSF3, FEN1, FMN1, LSM8, TXNRD2, KLK6, DNAH17,
AMBRA1, GPRIN2, SLC35B1, SDC4, IDH2, SYK, NUPR1, MTF2, MTDH, MVB12B, PPFIA1, CPSF6, WBP4, GJC2, GDPD1, APRT, SLC4A11, CCDC125, NEUROG3, LRRC49, CMYA5, PTPDC1, HACE1, NFKBIZ, NADK2,
MACROD1, SRSF2, SVOPL, IKZF2, PRELID1, TRNT1, DEGS1, NDUFAB1, LRRC73, CSNK1G1, GEMIN7, ANO7, KRT17, JUP, PDE4A, ZNF436, GAPDH, CDIPT, TMPO, CTDSP1, NUCB2, KMT2A, HR, CIART, GATA2,
SELENOW, GGN, NUP205, SKA2, ARFIP2, DCP1A, SNX14, EXOC8, CHPT1, NDUFS6, SEC31B, NOD2, PPM1J, ZC3H12A, DNAJC16, PPP5C, CDC73, CD47, CIB2, UNC93B1, TOR1AIP1, TMEM9, PNPO, ORMDL2, ZNF707,
MEGF9, GCN1, DIPK2A, SPAM1, TIPIN, AHCYL2, TRUB2, GGPS1, CES4A, NPNT, SLC27A2, ZNF750, CFAP69, PRMT7, ABCC5, NR5A1, CRY2, RHOT2, ATP6V0A4, TENT2, CFDP1, PPP1R12A, ANTKMT, H1-4, CELF3,
AGXT, LAMC1, SYVN1, ACSL3, SLC25A42, APP, ITGA5, PIAS3, SNRPE, SEC31A, RALBP1, POLE, ZFHX3, CPPED1, PIGH, SERPINA1, ARAP3, MB, FBXO4, PCYT2, RFFL, SREBF1, MDM2, CENPP, FAM177A1,
CRTC2, GALNT7, DSTN, BOLA1, ELP3, CFD, TNPO2, FBXO32, ATXN7L1, CCNT1, TMEM248, EFCAB14, NCK1, MRC2, ICAM1, PSMB7, ETNPPL, SPATA46, TTI2, NELFA, RAB33B, FTO, RBM25, BBIP1, PPIL2,
DNAJC5B, MYORG, PIGO, ABLIM2, RRM2B, COX8A, SMARCAL1, SETD4, MOGAT3, CRBN, LETMD1, NEK10, TGS1, ALDH3B2, ZMPSTE24, USP3, AMACR, UBASH3A, EIF5, NR0B2, YIPF3, DHX34, LZTS2, DDHD1, MAFK,
TTYH3, CISD2, H1-8, CEP350, RPL27, PARP14, NUDT9, SLC7A8, SCMH1, SLC29A1, AP1G1, PPL, SCN4B, ANXA6, NCEH1, SQLE, HSPB1, SLC6A6, MAGI3, JARID2, TPD52, FBXO31, MPPED2, RXRA, CD59,
RUSC2, PRKAB2, TNK2, IL17RE, NRK, SYBU, HACL1, PIK3CA, SLITRK4, TRPM7, ZFP2, SPATA2, AQP11, NUP93, TRIM26, CBX3, PIH1D2, THRAP3, NHP2, NT5C2, ZNF623, APC, VGF, BNC2, SMIM20,
SAMD10, HEY2, SLC39A11, TET2, CENPX, AP3S2, CHAF1B, GLOD5, SHLD2, GTF3A, IQSEC1, ABHD11, DRAM1, DDX42, UNKL, GFRA1, RBM14-RBM4, MOB2, FUT5, IKBKG, RDH13, ZNF282, SKIL, CDK19, CYP4F12,
ACBD4, MED13, NUDT16, INTS2, COA4, FAM227B, LAMTOR2, RORC, CRPPA, ZSWIM1, SRRM3, DEDD, KRT81, ARHGAP24, GPSM3, METAP1, ANP32E, SULT2A1, PKIG, TYW2, SIX5, CAMK1, RASA3, CENPU, OTUB1,
CUL9, MLF2, ARFRP1, ALDOA, SARS1, ADAMTSL5, NDUFA11, CADPS2, HNF4G, FBXO34, TIMP4, QSOX1, CARD9, HPN, GRM4, TUT1, USP38, BYSL, METTL2B, WDR53, GGA1, TNFAIP2, MRPL21, CYBC1, HSH2D,
FFAR2, PDE4C, SRSF3, SMCR8, FANCC, CLIP1, SMG9, TTC21B, ATP6V0E1, EIF1AD, PRELP, NCAPG2, SLC35F5, HCAR2, ZBTB10, DDX59, DAXX, ARL1, NR1D1, EPHA6, DHX37, COXFA4L2, PTPRE, TMOD3, RANGAP1,
N4BP3, USP37, RHPN2, ARHGEF38, ABCA3, CERS6, CYB561D1, ETFA, ANKRD9, DAB2, SLC16A1, RBM47, CAPS2, HEXA, GAN, RPE, STRA6, GRK4, SND1, CTDNEP1, GRINA, SLC25A6, STRIP2, GLG1, EEF1G,
ZC3H3, RNF41, ST3GAL2, CCDC106, DDX39B, VIPR1, UBE2I, ZNF23, TMEM223, STX10, SNX5, TMEM238, ULK4, COQ10A, RPS18, TCIRG1, PKP2, SEPTIN6, STX4, NEMP2, B4GALT1, APH1A, ERRFI1, RNF7, ZNF768,
TTC17, TPM3, MLST8, DYNLT3, CDK6, CELSR2, EEIG1, INTS8, KPNA2, ITGB3BP, SYT11, NRIP1, STT3B, IL4R, ZSCAN9, CATSPERQ, TBC1D4, CDC25C, AARS2, MARCHF10, HPS3, EIF2B5, TINF2, SLC25A12, TRPV3,
DPM2, GPR108, MTIF2, TMBIM6, TM2D3, GGCT, SLC7A2, MRM1, SLC15A4, KCND3, SEC13, DPP3, GPR39, IRF3, VPS26C, C2, ZFP62, PALB2, EFHB, SYT8, CHST15, CETN3, CUL7, PTRHD1, PLXNB3,
PDSS1, MRPL48, EIF4A2, POLDIP2, ENC1, PDGFB, RAB11A, RCOR3, ZNF433, CGGBP1, CSTB, CD2BP2, RMDN2, SMAGP, IL1RN, TUFT1, MED9, DHRS1, GUK1, CERCAM, P3H4, PALLD, PLAAT3, RGS9, FANCA,
PYGL, TPBG, PPP1R13L, TGFB2, TASOR2, MTERF4, API5, ITGB5, PREX1, TOR1A, ALDH3B1, OXA1L, TEAD3, TCHHL1, RSPH1, ZNF563, PDCL3, TES, PLEKHG3, DCDC2, RPRM, SMAD5, RASGEF1B, ASNS, RBM34,
RNF216, NEMP1, DCAF10, TNS1, EHF, TUBA1C, PARP4, FMR1, XTBD1, ICE1, FBXL17, P2RY2, TRAF2, IL11RA, RHOBTB1, NUDT7, DDX46, PTPN1, REPS1, RFK, ENDOG, PTK6, PRSS22, STXBP3, GTF3C5,
UIMC1, SMC3, RMND5B, TGIF1, ISG20, MTFR1L, SPATA13, MINDY1, UGT2B15, LDHD, NUMA1, TJP2, RNF19A, NSUN5, GLUL, DHRS7B, IL17RC, SLC2A6, ATP5MF-PTCD1, GNAQ, COQ3, NR2F2, APOM, SFXN4, SMPD1,
AXDND1, GGT6, NRAS, PLCG2, CLPSL2, PRSS53, PTTG1IP, ACAP2, ZNF622, PPDPF, SEC11A, ABHD2, S100P, IGFN1, UBE2Z, LENG1, GPSM2, B4GALNT2, SLC25A13, SLC25A36, FXR1, OTUD7B, CCRL2, BNIPL, AGR3,
ARHGAP44, ZNF575, PLOD2, PHF8, ZNF212, DAPK1, OSGIN2, RABEPK, GAPVD1, GNG13, GOLGA1, RTF2, RAD17, MRPL46, TXNDC11, CXCL8, ANKRD11, PRSS23, ZNF25, NANP, GPAA1, CLASP1, MYL12B, CAPN8, CYSTM1,
MRPS33, HACL2, NAB2, CDK14, WDR27, CPLX2, LIMS1, GPATCH4, FUT8, CTSZ, AIFM2, DSTYK, POP5, AXIN2, IER5L, COIL, LMF1, SH3BP2, GPSM1, OPRL1, CHD6, PDK4, TNFRSF25, SAC3D1, SLC25A15,
DDB1, PSAPL1, HSF2BP, PPP1R16A, RHBG, TRIM14, TEX2, PTMA, POLG2, CNOT8, RBM33, PSMA6, ZNF527, SPPL2A, ZNF185, WSB2, ZG16, DSCC1, ACER1, ABCD4, DPEP2, CRKL, KEAP1, CYP2U1, ARHGAP1,
TRIM45, ZNF862, ADRM1, NFE2L1, IDH3A, ZC3HAV1, FKBP2, RNF223, ZFR, BOLL, FAM241B, ATG9B, RFC5, CSNK1A1, VTI1B, UBE2J1, E2F3, ST3GAL1, SAE1, LAD1, LTBP2, AGAP5, EEF1AKMT1, ACSS3, TFF3,
TMPRSS11F, SYNDIG1, MAD2L1BP, ZNF687, CNGA1, FAM110C, ZBTB5, EPRS1, GTF3C2, TDRD1, MRPS21, STEAP2, GNPNAT1, VPS13B, DOP1B, GOLT1A, SPTBN4, NHLRC3, CNKSR3, NCKAP5, MAP3K8, METRNL, LOC100129361, SLC25A5, FOSL2,
UFSP1, CAGE1, LYSMD3, B9D1, NFE2L2, ADGRG6, ZNF141, CACYBP, PDXDC1, ATP5PO, ABCA2, TRPC4AP, TRIM29, ACBD6, CD46, CRCT1, FCHO2, FYN, IRF1, CCND1, ORAI1, TMED7-TICAM2, SLC6A14, MAF, RETREG1,
KLF10, RIN1, SDC2, TUT7, MAP3K9, PRR29, SLC10A3, UBTF, PRELID2, ARPC1B, KIFC3, VPS11, SLC35A1, AFAP1L2, HLA-C, MDH1, NHLRC1, G2E3, EXOC3L4, SMYD3, MAN2A2, CSRNP2, KCNB1, C2CD2, TASP1,
CCDC107, ERG28, SREBF2, PUS10, AFTPH, PRDM10, SNRNP35, OVGP1, FBXL6, SDR16C5, GDI2, RPS14, MIEF2, TMEM18, ACO2, SUSD3, COG3, CARMIL3, COX14, FOS, HPCAL1, TTC12, ANKIB1, NIBAN2, ERI2,
SLC17A9, ZNF366, TRMT11, CRELD1, HMBS, LRBA, CCR3, CYP2R1, ZNF829, RALGAPA2, MESP1, TMPRSS4, GCC2, SMAD3, NDUFS7, CLIC3, UAP1L1, SHH, GFM1, SPAG1, DNASE1L2, FOLR1, PAN2, SPOP, ST3GAL4,
DNAH3, NUDT8, PPP6R1, ALDH4A1, HARS2, ANO1, H3C1, PADI1, RGS3, DNAJA2, TEC, IRF2BPL, SGMS2, ZNF487, VSIG10, PICALM, TSSC4, SHTN1, HSDL2, PDCD6, GCH1, PTGES3, AHNAK, VPS37B, NT5DC3,
SPEG, NDUFB10, TMT1B, AZIN1, TBCA, NCBP3, ME1, RNF224, REX1BD, RPL30, CEP78, COX6C, FAM135B, SLC25A24, SLC47A2, SLCO2A1, RTN4, FAM107B, BCS1L, SFXN5, IDNK, RDH10, RHOBTB2, TBK1, CLU,
RPL37, ZNF414, PLEKHA6, SAMM50, KCTD18, PRRC1, TEDC1, GRAMD1A, GADD45GIP1, CITED4, CAPS, ATF7, FGD4, TMEM181, S100A11, PPP3R1, MYADM, FAR1, MRPS5, SLC46A3, EWSR1, H4C9, TTR, EPOR, SLC44A2,
TMEM107, KAZN, NR5A2, NEMF, ZNF180, KPNA5, HAGH, PHRF1, LRRC24, SLC37A3, ZNF672, TACO1, CDK5, SNRPA1, TRIM47, PAK4, SP6, ADCK1, ZNF165, PRKAR1A, RNASET2, LRRC34, SRI, PRPSAP1, SMG8,
GOT1, ORC3, CCDC170, ANKHD1-EIF4EBP3, DHRS7, HOXC11, PER2, TAP1, EIF6, NOL7, SNRK, WNT2B, FRY, GPRC5C, NR4A2, RAD9A, PLLP, LRRN2, ECPAS, PIK3R1, STK10, IRGQ, TSPAN13, FOXA1, FILIP1L,
RSBN1L, NPAS1, UGCG, HIGD2A, AKAP9, NAALADL2, CTDSP2, MACC1, ARSD, NELFE, ARFGAP2, PNRC1, REXO2, MAPK1IP1L, VPS28, TTLL12, TPPP3, ARIH1, PKMYT1, FKBP11, SUPT16H, GATA3, KLC1, CUEDC1, TBC1D22A,
SLC12A9, HNRNPK, PSKH1, NARS2, KIAA0319, SF3B5, SULF1, PLEKHF2, SPATA7, ULK3, INTS5, FCRLB, INPP5J, ATP2A2, TAS2R13, DNLZ, BIRC3, TRIM65, ENOPH1, SLC35D4, SERBP1, FAM110A, AP1AR, TRIOBP, SRSF6,
TROAP, SLC35C1, CD58, SIRT4, PAFAH2, SLC34A3, MARVELD3, KBTBD7, PLEC, WFDC10A, CRAT, RMND1, ZMYM6, SLC33A2, CD14, LRRC71, CALHM3, RPS6KL1, CYP51A1, PHLDB2, CREM, INTS1, CFAP298, SF3B1, AASDH,
SIN3B, DMXL1, CNPY2, PSMC4, ZC2HC1C, KLHL20, SPINT1, APOC3, CCDC85A, CRYBG2, ADGRF3, CCDC90B, CDC42EP4, ODR4, SBK3, MTR, RGS9BP, SH3BP5, GCNT2, RASGRP3, SLC19A1, MRPL4, HES4, TTC4, PTPN11,
UBB, PDSS2, CLCF1, ABCF2, S100A14, TYMS, KRT19, NPR3, CSTF1, KGD4, ZDHHC16, AGR2, ABCB7, ATP5F1E, LEO1, NECTIN4, BATF, PRPF31, PTGR2, SLC29A2, VWA7, EPHB4, CALML5, MRPL41, STARD13,
FAM3C, PIP5K1A, FBXO46, SGTA, OSBPL10, SELENBP1, TRIM16, SRARP, ANXA3, FOXS1, LARS1, HDAC10, CACNB2, MRPS14, MARK3, ZNF346, SULT2B1, PKIB, HDAC4, EIF2B4, IL13RA1, RHBDF1, FRMD3, UQCC1, UACA,
WNT16, WFDC13, TCEA3, GORAB, TP73, ASF1A, MYEOV, IGF1R, SDC1, PDE8A, IER5, DOK7, CD164, ARFGEF2, POFUT4, AAMDC, POU6F1, RBBP5, RABGGTA, WIPI1, KDM5B, SLC4A8, ALOXE3, VWA3B, KLF4,
MTA2, TRA2B, CKS2, BCAT2, SEC14L5, ZDHHC5, FRMD5, TNRC18P2, TRAM1, CHURC1-FNTB, IRF2BP2, TRIM27, WDR13, BFAR, EMSY, CASP7, STRADB, TCEANC, SULT1C4, CACNB3, TGFB1, TYW5, IQCJ-SCHIP1, S100A9, OTOF,
SEPTIN4, VMA22, GTF3C6, FOXO3, ZDHHC17, TAF3, COPS7A, TFAP2C, MAL2, BRK1, UBE2T, MCF2L, TOR3A, ACHE, ZKSCAN5, FZD7, SSBP2, SERPINB8, TAX1BP3, NCOR2, KATNAL1, CIAO3, GATAD1, TMUB1, DHFR2,
RAF1, TBC1D8B, RARG, TMEM94, TRAF4, ARV1, RSRC1, DNAJC25, SLC27A3, CHD9, ZFYVE27, LARP1B, ETS2, ATP5MC2, STAT6, ENO1, SYNCRIP, CREBZF, CDK18, SRCAP, MLXIP, CTSL, ZNF276, RABIF, SHARPIN,
QTGAL, PERP, PSMD7, NINJ1, SERPINH1, CPM, CD34, PDE1B, SRRT, MANSC1, LAMA3, TRIM31, RPUSD3, PCNX4, SULF2, WDSUB1, GGA3, GRAMD2B, RBM27, FAHD2A, RPRD2, CEP250, CSAD, PYM1, ESRRG,
UMAD1, GAS2, CYP2S1, PLEKHM3, TGFB1I1, LGALS1, ERCC4, TGFB3, DEPP1, SPEF2, PDE4DIP, FOXP1, LAPTM4A, OBSL1, SALL4, BIRC7, PTDSS1, WDR74, MATN2, ARHGEF16, PACSIN3, TIA1, ZNF76, MGAT1, MICU2,
LOXL3, FBP1, P4HA2, PMP22, NVL, TRIM13, DBR1, LPAR2, ITGB1, PKD2L2, HIBADH, C2CD5, RBAK-RBAKDN, CAPN2, ZNF169, RECQL5, RBPJ, SACM1L, MICA, PRICKLE3, EPB41L1, HSPA5, ZNF787, DLST, CSRP1,
S100PBP, PCDHAC1, HIBCH, MRPS28, DNAJA1, SLC4A2, PKP4, NAAA, STMN3, DNAJC14, WWP1, CFLAR, RBM45, C5AR2, DRG1, AP2M1, ZNF219, NEK5, MLKL, MORN4, SLC2A10, CHMP3, MSH2, KLLN, SET,
IPPK, BLCAP, FAM53C, UBQLN4, SH3RF2, GRHL2, CDH26, TNPO3, ANKRD28, TDRKH, KAT6B, IMPDH1, PRSS8, GPATCH1, EDN3, UBA52, AKR1A1, CERS5, CLTB, BRIX1, ARSG, PMF1-BGLAP, NXF1, RPL8, LMNB1,
ACTR3C, CCAR2, AP4E1, TMEM268, FBXO22, HES1, GALM, CIPC, RFC2, FURIN, ANO6, ARL4A, CRTC3, PBX1, CDH5, POLI, DMXL2, SLC4A7, NAMPT, ASPSCR1, ERH, RTN3, KIF22, FA2H, ABTB1,
KRT3, REXO4, MET, DIXDC1, PARP2, KRTAP3-1, PTPA, H2AC21, GTF2A1, MTHFD1, MAP7, TANK, INTS14, FLNA, CYP39A1, CATIP, PHAX, ABHD5, SYTL2, ETFBKMT, PRRC2C, PDLIM7, UCHL5, DCAF4, FBXW11,
PRR15L, LACC1, MRPL44, ERGIC1, CYREN, KRABD3, KDM8, ODF1, ADAMTS4, RALB, DUSP23, COQ7, CA8, MLPH, TM2D1, SYNE2, COA7, PPP6C, DUSP4, NMD3, SEMA5B, ARAP1, MED22, MKLN1, HELZ,
CDC25B, PIK3C2B, SEMA3B, TACC2, KIAA0825, CRYBA1, TMEM219, ZNF621, TOB2, PDCD4, CNIH4, B4GALT4, NOA1, ENTPD8, KMT5A, GSTO1, ZNF239, SIVA1, LTBP4, HLA-F, BMPR1B, PIM1, POLG, TRIM36, ASB2,
DNTTIP1, LRRC14B, RIPK4, PLK2, NOCT, MCCC1, GEMIN5, TMEM184A, KMT5B, GNS, SPATA20, PTPN18, MED12L, KPNA1, WDR75, SF3A3, SH3BGR, ZSCAN26, F7, PWP1, SIGIRR, PTPN6, MUC5B, BASP1, CCDC88C,
ATAD2, HRCT1, NFATC4, ACAD9, ANAPC15, DCAF13
